Relations of Homo sapiens NGF in curated interaction databases, through Pathway Commons

NGF interacts with A2M (BioGRID/HPRD) [PMID 10681572]; APP (IntAct) [PMID 32814053]; CHRM4 (BioGRID) [PMID 33398073]; CRKL (HPRD) [PMID 11466412]; CRYAB (BioGRID) [PMID 17487982]; EIF2S2 (IntAct) [PMID 32814053]; GAB2 (HPRD) [PMID 11466412]; ITGA9 (BioGRID) [PMID 18230652]; ITGB1 (BioGRID) [PMID 18230652]; LRP1 (BioGRID) [PMID 7537086]; MMP7 (HPRD) [PMID 11729324]; NGFR (BIND/IntAct/DIP/BioGRID/HPRD) [PMID 1372492, 1714587, 2172988, 3037029, 11729324, 14985763 and 1 more]; NTRK1 (BIND/IntAct/DIP/BioGRID/HPRD) [PMID 1849459, 9083066, 9857023, 10490030, 10713102, 11466412 and 3 more]; NTS (IntAct) [PMID 14985763]; PLG (HPRD) [PMID 11729324]; PTPN11 (HPRD) [PMID 11466412]; RAPGEF1 (HPRD) [PMID 11466412]; SLC29A2 (BioGRID) [PMID 18596692]; SORCS3 (IntAct/HPRD) [PMID 15710408]; SORT1 (IntAct/DIP/BioGRID/HPRD) [PMID 14985763, 19122660, 20159974].
NGF is in a complex with NGFR (CORUM) [PMID 14985763, 15131306]; NTRK1 (CORUM) [PMID 10490030]; SORT1 (CORUM) [PMID 14985763].